PD188282
Homo sapiens, Probes & Drugs

Targets (6):
- HPGD (15-hydroxyprostaglandin dehydrogenase): biochemical pActivity 4.6
- FFP: biochemical pActivity 4.85
- MAPT (microtubule associated protein tau): biochemical pActivity 4.62
- HSD17B10 (hydroxysteroid 17-beta dehydrogenase 10): biochemical pActivity 5.4
- RORC (RAR related orphan receptor C): biochemical pActivity 4.45
- ALDH1A1 (aldehyde dehydrogenase 1 family member A1): biochemical pActivity 6.1
